Abnormal Interferon Secretion MP:0008555
Mus musculus, Enrichr library MGI Mammalian Phenotype Level 4 2024

Set type: genes associated with a phenotype
Resource: http://www.informatics.jax.org/

Genes (15):
Cd14 Cgas Clec4n Dhx58 Fibcd1 Irf8 Lgals3 Parp9 Rag2 Slc15a4 Tbk1 Ticam2 Tirap Trex1 Trim29
